# periventricular stratum of m1AD

Organism: Mus musculus (genes given as human orthologs)
Source: Harmonizome dataset Allen Brain Atlas Adult Mouse Brain Tissue Gene Expression Profiles
Set type: tissue
Association: gene-tissue associations by differential expression of gene across tissues
Measurement: gene expression by in situ hybridization

High expression (900):
BMP4, UBL4B, BICD2, LIG4, CCDC39, NADK2, NR2F2, TRIM21, HOXB13, GABRR1, SLC25A41, DYNLRB2, RHBG, DUSP11, CCL28, MORC3, OR56A3, C4orf46, JADE3, ICMT, OR1N2, DOP1B, CSRP3, CLDN7, ZNF551,
KIDINS220, CYTH4, ELP4, SLX4IP, CSF3R, AP1S2, DDX21, RENBP, CA9, FLYWCH1, PPP1R27, SLC24A4, GP1BB, TTK, AXDND1, LAMP3, COL15A1, SEPTIN12, ONECUT1, RDH10, DZIP3, SIT1, BPIFB3, GSTO2, IGSF5,
DYNC2LI1, PADI4, PPP1R3A, TRMT13, OR10Q1, PLSCR5, GPC5, GSPT2, ZSCAN26, ABCB10, LRIT2, OGFOD1, ZNF354B, SPINDOC, MYBPH, CMA1, KBTBD2, POLR1C, CFAP44, FAM149A, TTC12, ALDOB, MED12L, IGSF10, LRRC43,
SLC35A5, SLC8A3, MSANTD3, LOC728763, ZBTB7B, FBXO28, SLC2A2, CCSER1, CD83, FRMD4A, MTARC1, AMN1, HNF4G, ZNF773, CEP162, H2AC15, ACTN2, BANF2, FAM89A, DMBX1, GALNT6, TFCP2L1, RPL37A, SFT2D1, KMT2E,
MBD5, EPHA8, ZDHHC1, UTS2R, TTC7A, MIS18BP1, CFAP100, COL16A1, LOC100505767, PAWR, VWA5B2, FXR2, ADH4, GJA1, FLNC, AK7, DNAAF3, DNAI3, OPRL1, ADAMTS3, KAT8, CUBN, LRRC52, SCP2D1, C20orf96,
CHSY1, KDM4C, DNAH2, NBAS, RAB9B, LCN9, MMACHC, MTHFS, AHCTF1, RASSF1, SPIN4, SPINK1, ZBTB2, DNAH12, TNFRSF14, AKAP14, CR1L, NAP1L5, ABCB4, OBI1, TRIM40, BACE1, TMEM71, MAP2K3, SLC25A29,
RPL27A, BATF3, NPRL3, SH3YL1, NMRAL1, ANKRD39, ZBTB11, CACHD1, TLCD2, CAPRIN2, GOT1L1, CYP2J2, L3MBTL1, ZFYVE16, STAT6, BARD1, NIPSNAP1, THAP4, CASP8, GABPB1, DOC2A, ATE1, MAB21L1, NR2C2, RWDD2A,
DLEC1, TMEM52, C3orf18, TRIM66, SGPL1, DOK2, NDUFAF8, ANKUB1, HMBS, TIGD4, ZBTB39, PPP1R3D, PKIA, ZFP62, BMF, CASKIN1, MIA, GDPD3, PANK4, TWIST2, SRFBP1, URM1, TMEM33, SELENOS, NIPAL3,
CD53, RHBDD1, SLC2A4, SAXO2, ATP13A1, KIFC2, RPL26, PRDX6, COL11A2, NECAP2, ZNF606, SPNS3, SLC22A17, TM7SF3, USP9X, RSAD2, ONECUT2, SIRT4, GYS2, YTHDC2, VMO1, ANKRD10, CCNL1, TRUB1, ARRDC3,
SPAG5, MYCBP2, CHAF1B, DCLRE1B, TFAP2C, RNASE13, ADH1C, PDGFRA, FOXJ2, ST3GAL6, RXFP2, PPA2, SPAM1, PDXK, TUBGCP3, ANGPTL4, ELP3, SPATA18, ASL, ANTXR1, GIMAP4, MINAR2, RFX7, UQCC6, PRR18,
ANKRD13D, IGSF8, MEIG1, SUCO, PCDH18, PGAP1, TMTC4, MYO15A, CLNK, CFTR, TGIF2LX, GAP43, SERPINB8, SLC35E3, ADCY7, ANKRD17, MAB21L3, TTC16, NEURL2, CEP112, AXIN2, PLAAT1, EIF3I, LHFPL4, CXCL2,
PTPN14, SBK3, STOML3, SACK1D, CIMIP5, ATRIP, SMIM5, MAP3K2, CCDC121, SYDE2, DRC11, CHD8, TSNAXIP1, PPIL6, GGCX, OR51E1, NFKBIL1, TLR7, HELT, TERB1, ACP7, IFIT1, ANGPTL3, LSS, ARSK,
NANOG, RASA2, GC, NYNRIN, EIF4A2, SRPK3, RIPK2, RPL4, CFI, CCDC97, NDRG2, WWP2, BMS1, CYP17A1, DNAH5, ICA1L, SEMA3F, ASB5, CFAP20DC, SLC26A3, GNAT2, ZMYM6, GLRA3, CRELD1, OR4N5,
H2AZ1, TDRD7, XYLB, YARS2, FAAP20, EFHC2, PRIMPOL, RGS17, ODAD1, CLN6, KLK3, ZFP64, SLC25A21, TRIM63, HDGFL3, TSGA10, SCRIB, ATP4A, SDAD1, SLC27A2, PDLIM5, C10orf53, JPH2, TM4SF1, CCDC138,
NEXN, OPHN1, TTYH3, ATG2B, SPMIP8, SUSD2, GPR35, SQLE, DSG3, MS4A13, GFRA3, LYPD4, OR4D6, FGFR3, ALG10, SREBF1, RALGAPB, FFAR2, ENTPD2, OPALIN, TRABD, ZNF513, OAT, SH2B2, KIF24,
LCTL, SUSD3, SNX3, TMEM212, SLC6A18, HYCC2, KYAT1, PFDN5, LRRC36, C8orf82, FBXO25, SLC25A43, KIAA0753, IL13RA2, SERPINA7, LIMS2, AKNA, C15orf40, NOL7, GNAT1, VASH1, GRM7, MXD1, PISD, LAX1,
CCN5, GBP6, BEGAIN, TTLL9, IZUMO1R, ALDH4A1, NRG3, FANCI, MRM3, SLC28A1, CDK15, RTF1, GPR19, CEP128, NCR1, NOVA1, GABRA1, MCEMP1, AGBL5, SH3GL3, PRPS1L1, FERMT2, DDR2, RBM28, CFAP141,
MRM2, NNMT, UACA, ZMYND10, SOX15, UBAP2, SENP8, ATP13A5, MLF1, SLCO4C1, FTMT, APOE, VAPB, HARBI1, EMC8, MAST1, GABBR1, ZNF804B, TBKBP1, MICB, SEMA6A, CD109, STK25, ADAMTS10, RRAGC,
PKHD1L1, SETD4, OPLAH, JAK1, HGF, TBPL2, RASSF10, MEX3C, PHLPP2, LIF, HAUS4, MEMO1, BIRC6, CLCN1, PCDHA3, CCDC89, IL10, ARID1B, MARCHF1, SHC3, ZNF280C, PQBP1, RPL6, PTGS1, MSL3,
GPR171, ROPN1L, SRD5A3, NRAP, ETNK1, LIN37, TMPO, MOK, D2HGDH, UCN, GON4L, ARRB2, RNF41, PREX2, SPPL2C, CCT4, BLOC1S2, MEIOC, FEZ1, CXCL6, MICAL3, KNL1, HEXB, RPL10, TMEM216,
SLC22A23, SH3PXD2B, OGFOD2, SNAPIN, LOC728392, ZSCAN30, FBXL13, POPDC3, DMAC2L, SLC9A6, CLK1, SPATA46, TUT4, VPS18, CCDC180, ILK, PLB1, CASP6, TAB1, PGAP4, AOC3, CBFA2T3, EFHC1, MAP1S, PDLIM4,
OPRM1, VEGFD, SUMO1, NUDT14, MCCC1, AP3M1, EMP2, PIK3C2A, MECP2, ECE2, FANCL, DNAI2, MAD1L1, USP40, NCOA3, AASS, SLC35A4, RDH12, RNASE9, MYOT, EVX1, LFNG, SLC34A2, FKBP10, GPAT4,
IVD, IBA57, SECISBP2, YWHAG, GEN1, SEPTIN3, BCL10, SCGN, ANAPC5, RBM11, LRRC8C, ZC3H12C, PTPRH, MOB3A, ARHGAP19, PITHD1, BBS9, HSF4, CYSRT1, CR2, SCAMP4, RAB31, RAD23B, HLTF, ZNF511,
SNX30, SLC1A6, ZNF205, FAM227A, MAPK8IP3, TMEM250, SLF2, SERINC4, STX7, HPDL, TMEM67, SLC10A2, MASTL, RPL15, ACKR3, DNAH11, MCOLN1, MED28, COMTD1, HCAR2, CFAP157, HOXA9, CPA6, GALR2, DYNC2H1,
SPAG4, RSBN1, PPARGC1B, BNC2, NPFF, IFNA4, FRAT1, FARSB, ZBTB7A, HUWE1, NUDT11, CHCHD1, ASCC3, USP4, GTF2H3, ABCC4, GLOD5, AGRP, ALDOC, CUL7, CLIP2, IGDCC3, ZSCAN5B, DRC9, CD79B,
SLC17A9, EP400, UBQLN2, BAHCC1, SERPINF1, RGMA, IFT81, BRCA1, CENPP, LENG9, HINT2, PDLIM7, CFAP65, FBXO4, FLOT2, RIOK1, SPECC1, EPB41L4B, SYN2, RPS8, ZNF667, MTARC2, RAMP1, MTA1, RNASE12,
NEDD9, POU4F1, PDK3, HPF1, BIRC2, MTNAP1, CASP9, MFSD2A, RAD54B, VRK1, ZMAT2, CD36, PLOD1, POLB, AIDA, SRSF3, CLPS, RSPH14, MBOAT7, CDHR4, TMEM39A, DNAH14, RPL23, EOGT, USHBP1,
ADAM29, PRSS50, TBXT, FEM1B, IGSF1, PLK5, BCAS1, WDR77, TAAR5, PEX6, KLHL36, ZFP30, PRIM1, PPP3R2, PPFIA1, CDH13, CYP2C9, CWH43, FARP1, DCTN4, ATP6V1C1, C11orf58, RPS6, TRIM14, RHBDL1,
SYNJ2BP, HOATZ, PINX1, ETV4, KLHL22, CDH24, PLK4, SLC40A1, QPCTL, NAA30, ELK4, FAM3C, TSPAN6, SFXN4, KCNMB1, SLC5A9, FMO5, IDUA, LONRF3, GRXCR1, AMT, ARID4B, TAS1R1, RGS18, AP3S2,
ALG6, TBCE, GABRG2, CPSF6, FCRL1, LETM1, TMEM170A, AGBL3, SLC26A5, CCR4, DNAJC27, TMEM190, BHLHE23, SSMEM1, XRCC3, HAUS6, TICAM2, VAMP7, MR1, ASPN, WWTR1, USP7, CCER1, DISP1, FCN1,
CDK5, DRC2, MIP, SSRP1, H3C15, SLC6A4, RFX1, ARMC2, CREBL2, CDH5, TACR2, STRA13, E2F5, CDC23, UCHL3, HAP1, OVCH2, PREB, SLC18A1, POT1, PDE3B, ZNF569, CCDC60, EBF1, SLC2A9,
OR4Q3, PRSS33, ZNF664, PILRB, TMEM126A, CXCR4, SEM1, HTRA2, LYG2, CENPI, TMEM260, TCERG1, CCDC27, WAC, TAS2R16, COL11A1, PYGB, GREM2, HIGD1C, IFT70A, VRTN, C19orf44, STX16, PSMA6, PNLIP,
USP29, UNC93A, TNFSF13, PCDHA10, SOX9, RPL8, TH, GATA1, SCGB3A2, NFATC3, U2SURP, PCDHGC4, PPIF, OR10W1, SPOUT1, HPRT1, SETDB1, RAD51B, RNF166, RPL21, UBR3, AHDC1, NKIRAS2, SH3RF1, ROBO1,
MGRN1, ARHGEF12, ALPI, RCAN3, CRYBG1, ARHGAP5, NGB, LRFN5, BLK, MID2, CBLN2, MTX2, ADCYAP1R1, DNAJC11, PLXNB3, HGD, RIC8A, IFT88, NMNAT2, CDHR2, ZP2, HDAC6, SNX13, EFCAB7, POLM,
DLL1, LPAR1, IL18RAP, ZSCAN10, OR2T8, TULP3, FAM174A, RBM4, GHDC, KCNK7, ZMYM2, RUNX2, CNTN5, HNF1A, SMNDC1, LIPK, NEU4, CAPZA3, SCGB1A1, EPHB1, ANTKMT, SPAG6, RBM14, TMCO1, RTL8B,
AGO3, CYS1, FBXL9P, SLC22A16, PLCG1, ASCC1, SRSF1, BRCC3, VWA3A, MED1, SFRP4, FAM110C, NECTIN2, ZNF616, FOXF2, RHOBTB1, LRR1, FAM117B, TRAPPC12, LOC100652824, ARHGEF15, TEKT1, RXFP3, DGKQ, ADAM11

Low expression (685):
CDC37, CD5, XKR4, BDKRB2, MRPL33, RASL11B, SEC16B, COMMD1, GIP, HMOX1, BCL7C, RBP1, PPFIA2, OR2V2, LGR4, GLTPD2, KRT24, PRX, MCRS1, GSTM4, RAB5IF, GPN2, ORC4, EIF6, NCF1,
EQTN, MCEE, ITGA6, RRP36, PLEKHO2, METTL5, VILL, TCIM, DMRT2, MYLK4, SYCP1, MZF1, LUM, FYB2, MKNK2, SFTPA1, ATF6, NAB1, TM6SF1, DDAH2, SCMH1, RETREG1, HOXC8, RAPGEF3, GATA6,
CNTD1, BRPF1, REEP6, NOL11, OR4B1, TBC1D9, ATP10A, OC90, NLRX1, DHX40, KLHL12, ATP6V1B1, C2CD4A, APOA2, PROZ, THRSP, RNF139, ADAD2, PDZK1IP1, THOC1, NOL4, KNG1, CCR1, LCMT2, TSLIG3A,
ZC3H18, ZNF317, SUGT1, DNAJB11, MOCS3, SI, AZIN1, TOR1A, NCOA2, GPR143, GZMH, THYN1, XCR1, RPAIN, MATN1, FKBP14, DEGS2, TSPAN31, SLC39A6, NMT2, NANP, MMP20, NCSTN, PDE6H, PGM5,
FBXO48, TLN2, PSMB7, MLEC, CEP290, CUZD1, DVL2, FAM110D, PIGN, CCHCR1, HEYL, NHEJ1, RILPL2, CDK5RAP1, ELOVL3, DIAPH3, ZNF148, PSMD10, NMI, RPS6KB1, RFTN2, ANKAR, ALDH16A1, ZNF672, LCN12,
FBRS, PRKD3, OPA3, APBA2, HAT1, YBX1, BLVRB, THAP7, PPP1R9B, C11orf24, ITIH2, GET4, TMPRSS6, ZDHHC18, MAIP1, USP1, CALU, PLA2G4B, RPL18A, SYCN, TSTD1, ACTG2, UQCRQ, TNFRSF18, MARK2,
SERPINA6, ARF6, NIBAN1, ERCC3, SPTLC1, ADORA2B, CCDC157, APOC4, APOF, TBR1, PAX2, TGM1, SLC4A11, ANKLE2, GALK1, LRRC58, CSNK2B, PDZK1, ZCCHC24, GDI2, EXOSC6, ATP6V0A4, ARHGAP30, TMEM253, TRIM45,
MRC2, SMG5, PPM1L, SLC25A30, SMAD4, LAP3, PCDHB15, RPAP2, PPP2CA, ACY3, ANKRD22, LCP2, NAT8, OTOL1, EIF3B, MED26, PROCR, KLHL42, SLC25A20, ACSM3, B9D1, ECE1, ETFDH, ZCCHC8, RAB2B,
SLC4A5, BOLA3, CCL21, ATF4, CAVIN2, OCA2, CFAP126, ZNF507, ERICH1, ZC3HC1, TRIM54, PGGT1B, SLC25A45, DPEP1, CIMAP1D, TDRD9, B3GALT2, PUDP, GID8, YAP1, RNF167, CENPL, PLA2G15, CUL4A, CYB5D2,
PRKD1, RAB3GAP2, SORBS2, WDR17, NMRK1, TMEM116, POC5, TTC13, LUC7L, TUSC2, ELAPOR2, FAHD1, SHB, MSI1, PODN, PRR15, PNPLA1, CASS4, ARHGEF9, TAS2R39, RABL3, PEAK1, IL17RD, REEP4, ZIC5,
SSC5D, LCMT1, TPRG1, MST1R, TMEM168, C1R, NLRP6, GLMP, STUB1, TARDBP, MALSU1, RSPO2, FBXL20, LVRN, STX2, C8A, VRK2, THBS2, GCK, NSMCE1, LY6E, METTL6, S100A14, ITGA8, FAM117A,
ADAMTS7, TEX264, FHIP1A, CSRNP2, ZDHHC19, CD7, MND1, NAPRT, HSD17B12, MTERF1, TADA1, ACVR2A, TSSK1B, RBP4, BTG3, FURIN, TLCD3A, IGFN1, FETUB, LRRC30, KGD4, MANEA, OLFM1, BBLN, SLC22A3,
MAP2, CSNK2A1, KRT80, PCDHGB1, CTSE, CCDC70, GIT1, BIK, TMA16, SASH1, TPK1, DNAJA1, DUOXA2, RASGRP4, C2, FOXD2, RIPPLY2, IBTK, PAK6, PRSS23, GPR150, HARS2, EPC2, OLFML2B, SEL1L3,
SYTL3, FOXR2, ZPBP, KCNRG, PFKP, ISX, FAM90A1, MRPL12, MRPL44, IKBKB, ADGRA2, WDR76, XPO5, KIN, LAMA5, GCLC, TSHZ1, BTN1A1, SLC7A2, ZBED3, SON, SMYD4, AADACL4, C5orf46, TMEM161B,
MMP2, ICE2, DCBLD1, C8orf74, RGS20, MRPL43, COCH, SULT1C2, PCDHGC5, STARD8, EDA2R, PLCZ1, KRT25, CYP2U1, TTC36, HHIPL1, CLCA1, MYOC, ADGRE1, NXNL1, RCC1L, SETD7, CD2, EVC2, CRISPLD1,
PLA2G4D, PGBD5, KLHL31, NKAPL, NTMT1, HSPB1, NFKBID, CMPK1, SLC25A22, APOA4, UPP1, FITM1, CLMP, CPXCR1, LENEP, CPLX3, CRTC2, C2orf69, JPH1, ISG15, CAP1, NFYB, INSIG2, GATA4, ZNF32,
LONP1, GBA2, VIPAS39, SLC30A10, RAB32, MMP19, RNF121, ATP5PO, DPPA4, SEPTIN6, PLPPR4, CWC27, PORCN, SLC35G1, RUNDC1, KLF3, FST, ING4, NRIP3, MAP7, NFIA, TBPL1, HNRNPH2, EYA1, NAF1,
NR2C2AP, MEPCE, MED7, YIPF3, KHDRBS1, CCPG1, SYTL5, MMP9, TRPC6, YJU2B, AAR2, FKRP, BRIX1, RMND1, CA7, CSNK1A1, ROR1, BTAF1, CLIP4, TNNT2, RHEBL1, GANC, PRR3, SH3BP1, COMMD9,
GFM2, RGMB, MRPL57, LRRC73, TRIM33, SLIT3, SLC25A51, PCLO, HENMT1, NPR1, MFAP1, CA4, LCA5L, DLAT, CRISPLD2, CAD, LIN54, KRCC1, SH2D4B, MEN1, WDR13, HAGH, REPS2, PPEF2, E2F8,
ADCY1, AP3S1, UCK2, FAM13C, CCL2, OGDH, CLSTN2, FBP2, IP6K3, ANKRD12, LANCL2, KLK7, EIF3A, RIBC1, TEX56P, DARS2, SLC6A17, LIMA1, HTRA4, PHTF2, ATP2A3, SKIC2, APPBP2, BUD23, DDX46,
DMAP1, FFAR4, ABHD12, RAB39A, ENPEP, IQCE, OVCA2, GSTM5, CAPN9, UGT2B10, C3, MANBAL, H2BC10, IL24, TAB2, FTSJ1, DSC1, HSPG2, GCAT, KDF1, BCL6B, CLIP1, MICU1, ABRA, MBNL2,
PFKM, NUAK1, CDC26, PPP1R3C, SSC4D, CREB3L4, EDF1, PGD, RHOH, DLGAP4, SDCBP2, UMOD, AGFG2, SMARCE1, INSR, HOXB9, NDUFB3, LSM11, STK38L, HP1BP3, ACP2, NFKB1, COL20A1, CFAP119, RNF145,
NDST1, COL7A1, GPD1, ANGEL1, XRCC6, C1QTNF7, CDK20, NANS, FBP1, EDAR, CS, AFG3L2, RBM15B, E2F7, NR1D1, FMO3, MFAP4, TLR8, PTGIS, KLHL40, EID2, BTBD3, RBSN, ALDOA, PIGG,
MORC1, MOB3C, CPSF3, CLBA1, UGT1A4, SCML4, MAP3K1, CXCR3, PLEKHA1, ARHGEF18, GINS3, GOLGA2, LOC101928761, NOAZFP, SLC35B3, NOP14, RABGEF1, KAT6A, PSEN2, CDK11A, ADGRB1, LSM4, PWP1, PRKCG, COX6B2,
SWSAP1, C1QBP, ZBTB38, FGF5, ZKSCAN8, PCDHAC2, NMUR1, KPLCE, MTX1, RFC4, NUF2, TOR1B, TBL3, CDC42SE1, WBP4, TASOR, COMT, SERINC1, FHL2, HIRA, GMPR2, H2BC4, FABP2, FGL1, PIF1,
GGT6, MIMS2, ROMO1, NIBAN2, GNB1, HOXD3, TMEM225, SLC4A10, SIPA1L3, MIA2, FAM167B, GYPC, DUSP28, SLC12A8, YIPF4, LOC102723545, TMEM143, ARID3A, HNRNPAB, AVPR2, NDUFA5, CZIB, F2RL3, TRMT10C, BORCS7,
OSBPL6, GORAB, MTMR7, PELI2, HYAL3, STXBP6, PAX4, SEPTIN1, ASTE1, SPMIP3, TAX1BP1, KCTD2, A3GALT2, MICAL2, SCN4A, ZMAT1, PTGER4, OSBPL10, ST6GALNAC6, WDR55, DCUN1D3, CDC42EP1, RALB, TEX46, SIGLECL1,
ATP6V1G3, WDR5B, KDM7A, FBXO8, INTU, ZNF605, UGP2, MUC5B, BCL9L, FANCM
